microRNA set: NONHSAG003590
Species: Homo sapiens
Database: miEAA, NPInter mature

microRNAs (88):
- hsa-miR-103a-2-5p
- hsa-miR-106a-3p
- hsa-miR-106b-3p
- hsa-miR-10a-3p
- hsa-miR-10b-3p
- hsa-miR-1224-3p
- hsa-miR-125a-3p
- hsa-miR-125b-5p
- hsa-miR-129-2-3p
- hsa-miR-129-5p
- hsa-miR-130a-3p
- hsa-miR-130b-3p
- hsa-miR-139-3p
- hsa-miR-152-3p
- hsa-miR-154-3p
- hsa-miR-155-3p
- hsa-miR-188-3p
- hsa-miR-18b-5p
- hsa-miR-196b-3p
- hsa-miR-20b-3p
- hsa-miR-216a-3p
- hsa-miR-218-1-3p
- hsa-miR-219a-5p
- hsa-miR-23a-3p
- hsa-miR-23b-3p
- hsa-miR-23c
- hsa-miR-28-3p
- hsa-miR-299-3p
- hsa-miR-29a-5p
- hsa-miR-29b-2-5p
- hsa-miR-301a-3p
- hsa-miR-301b-3p
- hsa-miR-302a-3p
- hsa-miR-302b-3p
- hsa-miR-302d-3p
- hsa-miR-302e
- hsa-miR-31-5p
- hsa-miR-3129-5p
- hsa-miR-3139
- hsa-miR-335-3p
- hsa-miR-339-5p
- hsa-miR-33a-3p
- hsa-miR-33b-3p
- hsa-miR-362-5p
- hsa-miR-3666
- hsa-miR-3681-3p
- hsa-miR-372-3p
- hsa-miR-373-3p
- hsa-miR-376c-3p
- hsa-miR-378a-5p
- hsa-miR-378b
- hsa-miR-378c
- hsa-miR-378d
- hsa-miR-378e
- hsa-miR-378f
- hsa-miR-378h
- hsa-miR-378i
- hsa-miR-422a
- hsa-miR-4295
- hsa-miR-4319
- hsa-miR-433-3p
- hsa-miR-4458
- hsa-miR-449a
- hsa-miR-449b-3p
- hsa-miR-4500
- hsa-miR-452-3p
- hsa-miR-454-3p
- hsa-miR-455-3p
- hsa-miR-4782-5p
- hsa-miR-485-3p
- hsa-miR-490-3p
- hsa-miR-493-5p
- hsa-miR-500b-5p
- hsa-miR-519d-3p
- hsa-miR-520a-5p
- hsa-miR-520b-3p
- hsa-miR-520c-3p
- hsa-miR-520d-5p
- hsa-miR-520e-3p
- hsa-miR-526b-3p
- hsa-miR-532-3p
- hsa-miR-543
- hsa-miR-582-3p
- hsa-miR-6866-3p
- hsa-miR-6884-5p
- hsa-miR-708-3p
- hsa-miR-876-5p
- hsa-miR-93-3p
